# GOBP_ESTABLISHMENT_OF_MEIOTIC_SISTER_CHROMATID_COHESION

Organism: Homo sapiens
Source: MSigDB 2026.2.Hs, GO biological process

establishment of meiotic sister chromatid cohesion

Members (6):
RAD21 RAD21L1 REC8 SMC1B SMC3 STAG3

Exact source: GO:0034089
